Organism: Homo sapiens
Source: Enrichr library Jensen TISSUES (part 1 of 3)
Set type: genes or proteins expressed in a tissue or cell type
Resource: http://tissues.jensenlab.org/

Genes (7793):
MMAB, YY1, NFKBIE, RPL36, KRT19, LSM5, HINT3, ZNF98, PDCD4, ACSM4, RNF157, HSD3B1, DYNLT1, MTCL1, GSTM5, CDH2, SPATS2L, RBFOX1, CEP250, COL6A6, PF4V1, HADH, TBPL1, SEMA4D, CCDC40,
SNX4, PPP1R16B, VCL, TRIM26, C5, AQP11, MAEA, GPI, GALNT5, ENOPH1, ZC3H7B, HOXB1, NEFM, MRPL19, DCTN6, PCID2, TBC1D2B, JUP, AGRN, EIF1, SNX19, MAGT1, H2AC16, NDUFV1, CYP4Z1,
MANBAL, MROH2B, ITLN2, RCL1, TMEM35A, P3H3, POLH, GYS2, H6PD, ENY2, PGD, MEFV, GYG1, GSTT2B, ZFR, SEC23B, STT3B, CALN1, KIF26A, NAA50, PNPLA8, IRF2BP2, ARHGEF12, TMEM65, KRTAP15-1,
LAMP1, DSG3, GSTA1, PNMA3, ANKRD54, MYD88, CDC16, C1QA, RANBP1, H3C11, ZNF107, APPL1, FMNL2, BICD1, ZNF273, MAP4K3, GGT2P, NLGN2, NAALAD2, PACSIN3, RCC2, PDAP1, STAT6, GABRE, H1-10,
H2AC13, PSMG1, IGSF3, MED15, SCGB3A1, CASP1, GRIPAP1, RPS27A, CNOT9, ARHGAP1, APEH, KIFAP3, GCN1, KHDRBS1, YWHAZ, ZNF732, PHB1, ANKRD30B, ESYT1, GLOD5, EHBP1, CNTN4, NFIX, CA1, IGSF8,
HOXB8, GGTLC2, ZFP91, PRAF2, KRT35, C1GALT1C1, CROCC, PDLIM7, LMBRD1, ABHD18, PSMB3, P4HA2, TNPO2, ANK2, PMM2, STAT1, FAM162A, MAP7D1, SLC25A24, SNAP23, FCSK, PDRG1, DHX8, VNN1, MYO18B,
FXYD3, ZRSR2, WWP1, ATP5F1EP2, PABPC3, PATJ, TIMM50, EIF2S3B, MAP3K3, DUS2, AGL, IFI30, ANKRD36, RABEP2, GSK3B, CUL7, ACER3, DDAH2, RNF126, LSM14B, BMS1, FOXRED1, ZNG1E, UBL7, NALCN,
PGM1, CDK5, EIF3E, DCXR, PIBF1, SCO2, DUT, ACAA1, TFCP2, LUC7L, SPAG1, ACAD11, CEP112, UBE2Z, SLC30A9, RBP4, SVEP1, ACOT9, SPRR1B, ZNF528, STARD7, PRRC2A, MAPK6, SETX, PRDX1,
GMNN, CYP20A1, PC, MIA2, RNF5, SEPTIN10, H4C13, ARFGEF1, METTL1, ADI1, RBMS2, DDX19A, SCMH1, TIMM44, E9PAM4, TRAPPC6A, SRSF3, FRMD8, GGPS1, IDH2, ASPSCR1, TPP1, LMAN2L, TM9SF4, RELCH,
ITGA5, DNAAF5, MAP2K6, MAP2K1, HSPA4, PEX11B, MED12L, ZNF347, DCAF1, HADHB, SERPINI1, KRT27, IDI1, ERLEC1, S100A13, VTI1A, ITPR2, NINJ1, MT-ND5, NOP10, MMP2, MCF2, LPAR1, CIMAP2, NOSTRIN,
NT5C3A, SMPD3, ARIH1, NCS1, SDCBP2, AGPAT2, MBD2, ADH1B, MAPK15, KRT74, SIGMAR1, TRAPPC2L, MYO18A, WAPL, DGKA, COL4A2, FDPS, GTF2F1, MRPL24, MAGOH, CLDN2, CRKL, GANAB, KRT75, ZNF600,
DFFB, CADM1, CNOT6, SOD1, NEK9, KPNA2, ASAH1, COX6A1, CORO1B, ADORA2A, H2BC7, VPS28, DES, OSBPL6, RPL23A, PPP2R1B, ARMC5, PDCL, CUL1, AGAP1, RECQL, TMEM47, AREL1, HLA-A, ETFDH,
TOMM34, SMPDL3B, KIF4B, NAT10, PLEC, CSNK2B, PSIP1, ARSD, CDV3, CHRNE, AARS2, WDR41, CCDC88C, ARPC5, MACO1, ASAP1, ANO6, STPG4, FAN1, RNASEH2C, ALDH1L1, CUL2, AKR1C3, RAB30, DNM1L,
DHRS11, PATZ1, HAX1, PI16, SUPT6H, USP9X, PRDM15, FGFR2, EHD1, CIBAR2, EEF1D, HSPA1L, NCSTN, CFAP57, PTER, CHD8, OCIAD2, ZNF736, ZFP28, TNNI3K, KCTD16, TIGD5, SPCS3, GDF9, NOTUM,
MT-CYB, FHIT, PSMD8, TERT, KDELR2, COL4A3, PPM1H, GGCT, PIK3C3, PATL1, CPXM1, RAB7A, R3HDM1, CLPTM1L, ACTBL2, TIMM13, PSME4, TRAPPC11, RABAC1, MT2A, GPAA1, GOLPH3L, CMAS, TRIM28, FER1L6,
EHHADH, BRD4, BRCA2, SYNGAP1, PCBD1, KIAA0586, H4C4, RNF144A, CAPN1, CFL1, CCDC169-SOHLH2, DDB1, ARHGEF2, NEXN, POLR3A, AADAC, ZNF730, MYOM2, NCKAP1, ANPEP, H2AC25, EIF4E, TGOLN2, GNAZ, NOP2,
HPS3, PTX3, GALNT1, TTC7B, AKR1C4, RAP2C, BROX, VAT1, MEGF9, GMPPB, SNRPG, H2AC15, CARD11, HBG2, TM4SF4, NR2F6, SH3KBP1, TTC39C, IGF2BP3, SMPD4, ADSS2, TRMT10C, GSTA4, ALDH1A1, ARF5,
GKAP1, ALPI, SNAPC1, LRRC40, MCPH1, SEC13, ATP13A1, DARS1, ALDOA, RAP1A, GHITM, PFDN6, CCT6A, HECTD3, CPE, TAP2, UBE2L6, CGGBP1, CACNA2D2, SLC25A22, TATDN1, IFIT2, NPTN, GTPBP1, ATXN10,
HBA2, PACS2, ELAVL1, LSM4, CD47, TTC22, CFAP298, PRKAB1, UFD1, PDP1, SRPK3, KRAS, STMN2, NDUFAF5, NRDC, CPT1A, MAPK1, UQCRH, OGFR, ZNF691, DOCK10, FAM81B, PRAP1, SP5, CGA,
WDR35, PRIM1, PTP4A2, ALPK2, LGALS8, MAPKAPK2, NUGGC, HNRNPU, ADAMTS18, H3C10, MZF1, GLYCTK, AZGP1, EPX, PCYT2, HTR6, SCYL1, RPLP0, HNF4A, CNOT2, IFFO1, COX6B1, STMN1, NDUFAB1, OPA3,
PPTC7, GRID1, EDC3, NDUFA12, FRMPD4, TRIP11, CDC50A, ATG4C, COX7C, PANK4, ARFGEF3, ZNF132, HNRNPA1L2, SPIN2B, MED30, CASP4, SEC62, ELMOD2, CFAP44, MTPAP, TOGARAM2, TNFSF10, PSMC5, RBSN, RYR1,
TXNL1, SF3B3, ZNF607, NTAN1, RGS10, KHK, ADD1, AASS, PGLYRP4, SIPA1, PRND, CBR4, HDDC3, NCALD, OS9, MPDU1, UBAC2, CCDC86, COLEC12, SCFD1, MLST8, IMPA1, ARFGAP1, RANBP10, SBNO2,
SLC3A1, GALNT13, TPM4, LYSMD1, NDUFB3, LYZ, ACO1, SERPINI2, SMARCE1, EXOC6B, SLC15A1, LYRM7, LIG3, CARM1, PPP3CB, COLGALT2, ABHD14A-ACY1, CLN5, PFDN1, SHMT2, RAB13, ARRDC1, ZNF626, APOC2, DDX17,
NOL11, MDP1, ALB, H2AC20, NHERF4, ST14, EIF2S3, CBR1, RIC8A, NOL4L, SPTLC2, SNAP25, DLX3, ZNF621, DIRAS1, THNSL1, CYP2C18, ZNF117, OSBPL10, COL12A1, PSMB1, GJA1, RARS2, AFG2A, PTGR1,
PCYT1B, LCLAT1, SLC2A8, LSM6, TMEM38B, ITLN1, SHROOM3, HAS1, COL6A5, ZNG1B, FAM151A, PTP4A1, GTF2A2, ANXA5, PTPRJ, XPC, ZNF79, TMEM143, JPH3, LONRF1, PLIN4, ZNF676, PTK2B, EFNB2, ALOX5AP,
MARK1, CHD4, ATP2B2, ABCA7, AKT1S1, TRAT1, NUBP2, PGM2L1, MYEF2, EIF4H, OLFM4, PSCA, INTS7, TSC22D2, TRRAP, KRT83, ARHGAP27, SLC44A2, PCSK5, PRKAR1B, TSC1, AHCYL2, AKR1B15, HOMER3, CGB3,
STYXL2, MAN2A2, ABCB7, CFAP161, CPNE4, DNA2, PTBP3, CTSS, LARP7, SMC1A, ZNF716, SMYD5, RXRA, FCRLB, NKAP, EIF3C, SLC25A31, SLX9, CLDN3, RPL36A, H2AC18, IQCK, EFHD1, PPFIBP2, THRAP3,
PRPSAP2, SNRNP40, EFTUD2, COL4A1, LASP1, PEF1, PFKP, PYHIN1, JMJD1C, DAAM1, RPL18, PKNOX2, USE1, SLC38A10, RAB11B, PDIA5, CALCRL, PLP2, CAMK1, H2BC3, NME3, SMC6, SERBP1, RPL15, MICU1,
ADO, ATP1A2, CCDC150, NAE1, ZNF778, CAD, PKIB, DCTPP1, HPRT1, UTP18, SH3PXD2B, ATP5MG, H7C1X1, TGM6, JPT2, OXA1L, CMTM3, SNX12, CHDH, NAT14, SEPTIN8, CLCN4, ATXN3, GALM, S100P,
LCMT1, CAPRIN2, PFKFB3, PEG3, RAB23, ERC2, PNKP, ELAVL2, PHKA2, USP28, ENDOD1, RAB27A, CP, ACTL6B, HSPE1, ZNF836, SRP9, MGAT1, STRAP, UXT, MDH1, RSU1, ALYREF, CHD3, TRIR,
HIF3A, DUSP23, NWD1, DGUOK, RPP14, THEM6, SLTM, HYOU1, MINAR1, TAF1L, TUFM, NOTCH1, NUP214, CDHR5, HTT, MROH1, CD44, UGGT1, NID2, CYP7A1, XYLT1, PABPN1, ATP6V0A1, TAGLN3, IBA57,
GART, BAZ1B, HDGFL2, DNM1, DIMT1, CHRAC1, MAK16, LDHAL6B, PCIF1, NHERF2, ZNF791, DCD, CHMP4C, AP2A1, CA13, AOX1, ZNF880, MOB1A, SKIC2, HDHD2, OLFML1, SPINK4, ARHGEF6, UGT2B17, RAD23A,
KY, KRT7, KIAA1614, BUB3, MTPN, SLC75A1, CDH13, DIABLO, RPS27L, PMFBP1, ARHGAP20, LIMA1, EXOSC5, NEK7, CTIF, SMTN, GGACT, CFHR5, ITIH3, FN1, H2BC26, WDR18, CES1, HMGN3, PKM,
ARGLU1, PPP5D1P, OLFM1, LMO7, GIGYF1, CCDC127, METTL14, ZNF609, RBM28, SLC26A3, PIGS, NOP14, ATP5F1A, SMARCAL1, ARRB2, ACYP1, PSMD6, PRNP, TMEM222, SUMO3, MAPK9, ATF2, SGCE, ZNF559, HSDL2,
RNASEH2A, ATG2B, NISCH, SERPINB6, UGT2B7, PLLP, MVK, RFX5, TRIML1, MAPRE2, SCO1, SLC5A4, LEFTY1, GLIPR2, KRT4, RCOR3, POLR2C, SCLY, AOC3, TUBA1C, UTP4, POLR2A, RBMXL2, EPPK1, KIAA1671,
RHEB, MKI67, KCTD12, E7ENX8, SLC25A1, ESD, MYH1, TRAPPC1, NDUFV2, VPS13D, EPS8L2, GSTM4, RFLNB, AGO1, POLD1, PSD3, ATP6V1B1, TGM4, NDRG3, MYT1L, ATP6V0D1, RGPD6, COPS6, TIMM10, HK1,
RPS6KA6, OR1M1, DYNC1LI1, POLR1G, EIF4A2, HLA-C, CDH17, AC092811, CMPK2, PFDN2, COPS4, TM9SF3, RRM1, ATP6V1C1, GAPVD1, SERPINA1, VDAC2, ARL5C, MMS22L, MPO, ZNF546, RAB17, BRAF, PRDM6, PPP4R2,
PTPRM, SELENON, KPNA3, EPB41L2, EIF3K, STOML3, RTN3, MBNL1, EIF2A, DNAJA1, THBS3, GTF2B, LRRCC1, CHGB, EZR, LOC728763, MPST, CCDC51, INTS4, HLA-B, ZNF706, DAO, BTF3, MTOR, EIF4ENIF1,
SCP2D1, BIN3, NOP56, SYK, FRMPD1, NPHP4, NOP58, ENSA, LRRC3C, RWDD4, TBC1D22B, TEAD1, CCHCR1, COG1, SDF2, EIF2B2, CFAP410, CC2D1A, ARMC9, EEF1A1, NCAPG, UBA5, RBM39, HNRNPLL, SOS1,
ENO1, DGLUCY, GSTT2, ZC3H13, DVL2, TBC1D17, RALGAPA2, LAS1L, ZC3HC1, AGO3, PLCL1, RPL10, KRT12, BET1, AVIL, TMEM97, CACNA2D4, VPS13C, CPB2, BAG5, TTC19, SLC66A3, NDUFA6, LUZP1, GABPA,
VGLL2, SULT1A4, RBMXL1, HCLS1, TSPYL5, COA4, MRGPRF, ACAP1, NFYC, ABRACL, TEAD3, PM20D2, RTN4, RPL4, BCAS2, SLC16A10, QTGAL, DCAF7, IPO8, DUOX1, SERPINH1, CDKL1, CDK4, TAF5, RALYL,
ODF2L, PELP1, NDUFB11, SUCLG1, PPIL2, TCP10L, KRT31, ADGRF3, ATP2A3, STK38, NCAPH, HOXC6, UIMC1, OGDHL, VAMP2, WDSUB1, KIF21A, MSH3, KHDRBS2, ZNF229, RDH13, PRKAB2, DNMT1, MYO1F, RPS15A,
RPS6KB2, SLC26A5, CLCC1, CHAMP1, ILF3, ALG2, RAB3IL1, ITPR3, QDPR, SSU72, EMSY, ARHGAP5, PAX7, BCL10, MFAP1, LCN9, TMC5, STK3, PRCC, KGD4, ATAD3B, RNF170, C4A, HMGB1, TBATA,
TIGAR, BHLHE22, WDR45, GBP1, ALDH6A1, GRB2, NIBAN2, SMC5, MIMS2, FEN1, NFU1, NSMCE4A, SERPING1, KIF22, ZNF429, TSFM, UHMK1, AMBP, IGSF1, RLF, DLK1, MYCBP, MET, MYBPC3, UPP1,
TINAGL1, SUPT16H, TARBP1, NKX3-2, HSP90AB1, NKTR, SYNM, ATP5PB, CAVIN1, TCEAL6, SERPINB8, GALNT3, AIDA, ZSCAN12, IPO4, CAV2, ZNF257, SLC7A6, TIMCC, MSN, SRSF10, TFCP2L1, SEC23IP, MAP7D3, CRIP1,
H2BC4, PAF1, LHFPL2, CSNK1G2, MRTO4, RAB19, DUSP12, IRF2BPL, CLASP1, USP35, PCK2, IFT25, CHPF, S100A12, MRPS12, ZNF529, SLC9B2, GSDMB, TOMM70, TUBA4A, ASB14, GSTM3, SPINDOC, SEPTIN4, HARS2,
PDE5A, LRRC57, HIP1R, UBE2A, SOWAHC, PDIA3, PPP1R18, WDR20, TMT1A, CTBP1, ATM, EPS15, HIP1, TUBA3D, CIAPIN1, MBNL3, CTDSPL2, HECW2, FERMT1, YARS2, GPX7, UBTD2, ZFP62, MGLL, DDX50,
BMERB1, MIF4GD, TMEM9B, CATSPERZ, MAP1LC3B, KRT76, SRBD1, NDRG1, VPS4A, STX2, MAMDC4, PKP4, RPS19, PDLIM1, PRKCB, TBC1D2, KRT79, GMFG, HDAC2, TBC1D10A, EIF2B4, GMPS, RPF2, DDX47, CSRP1,
CALU, TFF1, PCCA, CAPZB, ARMCX1, AAMDC, SLC27A2, ATG16L1, AIP, VCPIP1, STX1B, ZNF519, UBAC1, SNAP91, GATD1, RPRD1A, CYBRD1, SLC39A4, MCCC2, APOD, AFG3L2, CES4A, LINC02089, ADH6, RPL36AL,
MRPS31, LOXHD1, KRT86, MAPK8IP3, AP5Z1, NIBAN1, U2AF2, NIPSNAP1, FAM76B, DYNLRB1, AKR1E2, NIPAL4, RHBDD2, PPP2R2C, SNRPB2, MTARC1, DNAJC5, COBLL1, ACADSB, DGAT1, DENND6A, ZFAND1, AGPAT4, SNRPN, LUM,
PARK7, USO1, HLA-DRB1, MAP2K3, ATP4A, CD93, TIMP2, SYAP1, DLD, RPRD2, S100A14, TK1, SPTBN2, PRPF3, MRPL37, RALBP1, GPX2, CLUH, ROBO2, TUBA3C, FAAP24, RAB11FIP2, TOE1, SRP54, FITM2,
USP8, QPRT, ZNF629, XPNPEP2, PIP5K1B, TPRKB, KARS1, WDFY1, TP53BP1, ZNF66, CAND1, MRPS26, CES2, HSPB6, TUBB1, ALKBH8, EPB41, COXFA4, PPP6R3, LTN1, FAM193B, CRADD, CLIC5, ZFP1, MRPL39,
IGBP1, ASPN, WDR36, HNRNPUL1, ZDHHC20, SMAD4, EXOSC7, SPHKAP, C12orf57, PRKAR2B, PNN, CHTOP, ADK, RAB8A, UBL5, UNC5CL, IFI35, SPINK1, SURF6, TK2, CDKL2, SFN, PPWD1, PRKD3, HMG20A,
AKR1B10, CKM, PI4KA, NUDT1, PTPRQ, ANP32A, SPATA31A1, ABCC2, CUTA, CPLANE2, PYM1, PLEKHA7, SMARCD1, C8orf82, PRPF31, IGFBP4, CNTF, CRABP1, BAD, ABCF3, MRPL18, MIIP, STT3A, RRP8, ACADM,
PARP4, STRIP2, KLKB1, POLR2D, CNTFR, H2BC12, BNIP2, BCL2L14, BCAT1, IGF2BP1, FIP1L1, PRKX, FNBP1, PES1, PIK3R1, CLCN2, RABEP1, PSMG3, CAST, PAFAH1B3, ATRN, BPNT1, SV2C, GOLGA8B, WDR87,
UBE3C, ZNF74, UBQLN2, TSPYL2, CCZ1B, RBP5, LY6G5B, TIMM8B, GGA2, SPATC1L, SLC12A6, PRPS1, SS18, GGT5, SH3GL3, SLIT3, MYH10, RPS29, B2M, TERB2, ZNF404, H3-5, ALDH3A1, SEPTIN6, TLCD3A,
KIF15, FLG2, ARPIN, FNBP1L, ATIC, TTC1, SKIC8, SMARCD3, RAB43, SCAF8, LARS2, CEP350, COL1A2, SNCA, DHX38, MRPL23, OXR1, ITGA9, ACOT13, RBM45, ASCC3, H2AC19, TTYH2, CST3, HPGD,
KRT38, EGFR, IL7, TCHP, SLCO2A1, DTNA, SLC40A1, ALDH1A2, CNRIP1, DYNC1I1, CENPH, SLC67A1, C19orf25, PCMT1, MNT, MMRN2, ZSCAN22, HECW1, QSOX1, ITIH1, TMPRSS2, VMA22, PHYHD1, CUBN, PSMC3,
NCLN, BRD3, DPP7, C2CD5, ELL, ZNF135, DAB2, POC5, MAN2A1, LRATD2, RAB4B, NDUFB2, HLA-DRB5, TMEM119, PPP1R12C, SLC25A6, NEK4, B3GNT1, DCHS1, DYRK2, SERPINA7, LCN15, DCUN1D4, IRAG1, DLG1,
ALDOB, LMNB1, CYB5B, RBM47, EVPL, MRM3, ELMO1, PKHD1, TTC7A, ALDH1A3, TWF2, NFYB, LDHC, PARP2, PPL, PDGFRB, ZNF175, CHD9, CYB5R2, SPIN1, MARS1, SAMD9, SYCP1, RAB1A, TRAF3IP3,
TIMM17B, COQ5, ZNF121, CAB39L, EPB41L3, ANKRD26, TP53I11, COX7B, EYS, PRKD2, SNX2, SLC38A7, ZNF749, MFAP4, MGMT, SLC12A2, SGSH, CD46, GDAP1, TMLHE, UEVLD, CBX4, MPHOSPH10, ZYX, PTPRD,
AP2M1, HHIP, GNS, HSPB1, ZNF677, SMARCD2, LDAH, EPAS1, CHCHD3, CIAO1, KAT6B, PTPN9, MRPL27, IDH3G, HMGB2, SYT3, FHIP2A, EXOSC1, NIT2, PROS1, UGT2B28, PRPF38A, MED14, NAA11, LPP,
ERGIC3, HGD, ARID5B, MYO5B, POLR2F, STK39, NXN, UBLCP1, EPHA3, HERPUD1, SMARCA2, NDUFAF2, GUCY1A1, SEC14L2, PYCARD, LCN2, EARS2, SUN2, ZNF30, MCM4, UGT2B15, TMCC2, SF3B4, GOT2, CYGB,
KRT222, AKAP8, PLEKHA1, INTS5, METTL3, XRN2, VCP, TAF2, C19orf33, PIK3CG, TFAM, PRTFDC1, CDX2, HSPA6, CNOT10, ETFA, RUNX3, NCOA7, PPIP5K2, FGD2, KCNK15, IQSEC1, CD2BP2, FMO4, FGA,
ZNF454, ANXA1, CMYA5, NQO1, CUL4A, CDC42EP1, CMIP, YIF1A, SYNE2, ABRAXAS2, GTF2IRD2B, CASTOR1, UXS1, POLR1E, WDR11, ULK3, CHMP3, S100A10, PDE1B, BLMH, SKIL, GBP3, ATP1A3, EIF3L, UTP20,
ACAD8, ILDR1, KRT77, PRELP, MECP2, APLP2, UBE4B, RCOR1, SLC9A3, WBP11, PKP2, CSDE1, ARF1, SDSL, TRAPPC12, SEC16A, TGFBRAP1, DHRS7B, CCDC6, LRCH1, C6orf120, IL16, PABIR1, TXNDC17, IDE,
CYFIP1, GPC6, FYCO1, DNAJC7, HEBP1, STK36, NDUFAF3, DPF2, CROT, WWP2, ATG5, PPP1R12B, CERS2, DEFA6, NCBP3, ZNF207, CDH11, EPHA6, AP5M1, RING1, RFTN1, ARF4, TSN, CNP, PDZRN3,
CNTNAP4, C11orf68, UGP2, BTNL3, LAMTOR2, PRPF39, RFT1, TRIOBP, ZNF490, PDHA2, GSTM1, CERS5, CATSPERD, MAP4K5, CELF2, RPL6, CHMP7, FLII, H4C5, CIAO3, CA6, CALR, PSMC4, ATP6V0C, RAB38,
SMC2, UBE2V1, ISCU, GTF2H2, PDE12, HACD2, ERP44, ACTR3C, MTUS1, CCNK, RMDN3, TXNDC9, TMCC3, MT-ND6, WASH4P, ATP6V1F, NAA15, ITIH2, FHDC1, EIF4EBP2, SART3, FARSB, PDZK1, VPS16, DHFR2,
HBE1, DEFA1B, SCP2, MT-ATP8, COL14A1, ZNF765, GAPDHS, ARHGDIA, ORMDL2, PIN1, APOA1, EIF3F, CAPN8, SLC35B2, IQSEC3, PCTP, RNF138, PITPNA, SFT2D3, TMED5, ENTPD5, WDR82, SSBP2, TBC1D24, TES,
SYNPO, DHCR7, KCTD1, DDX19B, PPIF, CWF19L1, YIPF5, UBE2O, CCDC124, APOH, ARMC8, TRIQK, RAB14, NHSL3, ADGRL2, PLA2G4A, DHRS4, WDR33, DECR2, TRHDE, REG4, LIMS1, KRT72, RIOX2, USH1C,
PPIAL4G, NELFE, VKORC1L1, THUMPD1, VASP, CAPRIN1, TBC1D15, HSPD1, ADGRG7, RHOT1, PPA2, PCK1, NIPSNAP3B, HYPK, SNTB1, SFPQ, STAT5A, RAB3B, LARP4B, GPRC5A, LSS, VIRMA, ACOX2, ELOC, PSMD14,
ZNF397, PPP1R9A, NIPBL, KALRN, CSNK1G3, RASA1, DPYSL3, PPP3CC, CCN3, ZFYVE19, RAC1, MOCOS, CTPS2, WWC3, C5orf24, RNF40, WDR77, HNRNPL, BBX, ABCE1, TPPP3, MRPL48, ACTB, WDR26, ARPC2,
HDHD5, UBR1, SNX14, GBX1, DDX39A, TSC22D1, SNX5, YWHAB, WASF3, MED4, LRRC47, IGF2BP2, BAZ2B, POTEF, COMP, PLEKHG4, SNU13, CLCA4, JAKMIP1, ERBB4, ENPP1, YLPM1, ATXN2L, TTK, MCCC1,
FGFR3, HNRNPK, TSR1, FOXR1, CTSC, PLEKHA6, CIRBP, KPNA1, PAG1, TRNT1, GPC5, FAHD2B, SRF, BMP7, HNF4G, AOC1, FAT4, CISD1, LSP1, SP1, TOX3, GPC3, ANKRD20A4P, TSPYL1, TP53RK,
ZNF428, PRPS1L1, HSPA13, SLC26A2, PXMP2, KPNA5, UQCRC2, ZNF582, CDKL5, RRAGC, GIT2, ACBD7, YEATS2, SLC7A9, TEKT1, ACOT7, FYB2, RGPD4, FNDC3A, ECI2, WASL, NKX1-1, KRT17, PROSER3, C18orf63,
H4C11, FNBP4, TMOD1, MRI1, HLA-F, SMC3, NRP2, RYK, MTIF2, KYAT1, DNAJC3, CFAP61, ZMYND11, PDE8B, PAXIP1, ZIM3, NKIRAS2, LTBP4, LANCL1, HDLBP, METAP2, SCN1B, DENND3, SYVN1, HDAC4,
PMP2, ABCB8, CADPS2, MAP4K4, SLC25A46, GHDC, MBLAC2, EIF4EBP3, GCHFR, EPB41L1, TBC1D4, MYH8, F13A1, ATXN2, SREK1, PLGLB1, RPL17-C18orf32, SMIM11, SPIRE2, TACC2, RPS15, FBXO7, RABGGTA, UBA1, GIMAP7,
SCAF11, H1-4, MSX1, CMBL, SRCIN1, SEMA4F, GNG12, GCC2, CRLF3, SOCS7, DPY19L1, KCNJ12, GALE, ATP8B3, DBR1, SFXN3, MTREX, SARS2, SIGLEC5, DSTYK, MT1F, SRRM1, YKT6, ZNF534, TRPC4AP,
ARL6IP1, SF3A2, PSMD9, BPHL, AAMP, GFRA2, URI1, HOXA4, FDXR, HNRNPA0, LIMD2, PDE10A, ZBTB25, TRIM25, HRC, CUL3, RNLS, HBG1, PPIL1, CTTN, ASF1B, NCAM1, P2RY11, TTC14, PEPD,
XPO7, RARS1, ZMPSTE24, PEA15, CALCOCO2, AKAP3, CZIB, H1-1, CTH, UTRN, H3-3A, SUPT4H1, POGLUT3, SEPTIN9, CPA2, ITGAD, FANCD2, VPS51, ANAPC7, RUFY3, OSBP2, ATP5MK, H4C12, CNDP1, ARL6IP6,
PRP4K, EPHB1, ANKRD7, CRISP3, MTO1, TUBA1A, JUND, THOC6, ELAVL4, DUOX2, MRPL41, PCNA, RRP1, NACC1, SSR4, TMEFF2, PHLDB1, COA7, PALM2AKAP2, POSTN, MTMR10, APOL2, PTPN1, ASB15, PYCR2,
ZNF669, STARD10, HLCS, PLIN3, LGALS2, ELMO2, POTEJ, CHD1, NDUFA10, HMGB3, NME1-NME2, VPS50, VKORC1, RPS6KA2, MIEF2, MAST2, AP3M1, NPM3, ARHGDIG, USP24, MLN, SLC44A1, ALDH1B1, AKAP13, RBM10,
ZNF93, ZNG1A, RRAGB, MED17, MINK1, MUSTN1, RDH11, GTF2F2, B4DUG6, GPS1, ATP5MC2, ACAP2, CETN2, FXR2, PABPC1, BCL2L13, GNB2, WFDC2, UBE2C, NAMPTP1, HTATSF1, RBCK1, NEMF, PHB2, NOLC1,
NLRP10, ZFP36L2, ZNF678, ACTA2, SPAG7, MCM8, HMGN1, TMEM256, PRKRA, OARD1, HMGA1, GNB1, FN3KRP, LDB1, CYB5R1, HS1BP3, TCEAL5, VPS35L, DNAJC25-GNG10, ATPAF2, EPB41L5, PRKCSH, UACA, MALL, SORBS1,
KRT6C, RPE, SF3B6, EXD2, MT1A, SLAIN2, IQCN, DCTN3, IFT70A, NUCKS1, TMOD2, SF1, SNX1, PARD6G, EHD2, ZNF254, RANBP9, CIROZ, POLR2B, PAK3, PREX1, ATP5F1D, TBL2, FAM3A, TREH,
DCTN4, DYNLRB2, MCC, GMPPA, RPS28, IL10RA, PAM, SRGAP1, ATP12A, RRP12, TRAPPC9, IWS1, GPKOW, NAGK, CLEC16A, FRG1BP, MFGE8, H3C4, DNPEP, FNDC3B, FCHSD2, TTC39B, GLUL, PTPRF, EXOC3,
AHCY, GNL3, JADE1, LARP6, UAP1L1, SH3PXD2A, RPL38, FUBP3, CHP2, AAR2, BRDT, INTS10, LSM1, KIF21B, PDLIM4, PDXP, GNG10, DCLK3, CMC1, CENPU, MCM3AP, DCPH1, CNBP, UBE2D3, SSBP3,
UNC50, FBXO10, GEMIN4, DYNC1H1, KRT14, FTSJ3, ABCF2, EHD4, WDR64, CFH, PTGR2, HNRNPC, PIP4K2C, ABCF1, ZNF479, NDUFB6, PLSCR4, HMGXB3, KRT24, RPS9, PAK2, GPHRA, HIGD1A, RBBP6, LMX1B,
GFPT2, GSS, RHOB, IFITM3, DDB2, DOCK5, LAMB3, ELP3, TOM1L1, MTA3, NUP42, RRP15, FRA10AC1, SCAF4, VILL, TRAP1, URB1, ZNF266, EPHX3, CLASP2, MCM7, ASF1A, COX6A1P2, NRAS, IGF2,
ARSA, GSPT2, LGALS4, PRKCH, UBE2G1, MRPL21, EXOSC10, TUBB6, TRMT6, TP63, GTF3C2, COX5B, MAP3K10, DDX1, KYAT3, GNB5, DNAJA3, PHAX, CPTP, SST, COPS8, TTI1, PECR, UBP1, PRRC2B,
ARMC6, PRPS2, FOXJ2, TSNAXIP1, PXN, ZNF502, ATP2B1, SRGAP2, NIF3L1, PDCD10, MANBA, VWA3B, YWHAQ, GAS1, UBXN7, EPHB2, SLC12A4, H2AZ2, UCHL1, MT-ND1, IFT88, ZNF195, DCTD, BUD31, KAT2A,
FIBIN, GDA, SACS, SMURF1, MRPS22, HMX3, PKP3, WDR48, MYO6, KMT2C, PF4, ARID3A, DGKZ, GATD3, DELE1, GPR78, NSF, CRB3, CD81, COX6C, ZNF311, CASP6, SNRPD3, UNC45A, NDUFB5,
ZNF525, COL11A1, CHMP6, SUB1, UBE2D4, ZZEF1, PRPF19, RGPD3, UBN2, ALKBH6, PDK2, RER1, CHGA, BIRC6, SRSF5, PCBP4, APRT, ZC3HAV1, PLEKHG2, SLFN5, CSNK1D, IMPA2, ARPC4, FASN, I3L2F9,
VPS33B, NLK, COPG1, DDX46, RTL8C, H1-2, DTD1, IKBIP, LDB2, VPS18, PIK3R2, HOXB6, TTLL12, BCR, GPRIN3, CERS4, DHX29, MACROD1, IREB2, ZNF699, PPP2CB, NASP, SNRPE, TMEM165, ABCD3,
HLA-G, UBE3A, OR2T5, VMP1, SRPK1, AQP1, PAEP, TAOK1, RPS25, CPNE2, RORA, SMAD9, HOXC11, PSKH1, HCCS, VWF, TRABD, FASTKD3, ZSCAN21, TACO1, CENPE, SPATA31A3, NSFL1C, WNK4, C8orf58,
NPEPPS, MRC2, SLIT2, LLGL2, ZNF682, KMT2D, TUBGCP2, ZNF385A, COA3, RBBP8, PLCB3, SLC25A33, ZSWIM4, PPM1A, DDA1, TMSB4X, VAV2, LCA5, TCF12, FRYL, FTO, GIPC2, GMFB, PSME2, DPEP1,
ZNF790, DLST, ANKRD44, BCL2L1, AMPD2, CPQ, MYH7B, PARP9, LPCAT4, CYB5R3, ETFB, PKD1, MAPK14, ZNF570, EDC4, SHBG, TMX2, SPAG9, TRAPPC5, GTPBP4, UQCRC1, FLT3, ANXA2, TET3, DRG2,
LRRC4, IQGAP2, ABI1, DNAJC21, CDS2, BCLAF3, CARNMT1, LARP1B, FAM50B, C9orf78, PLEKHA5, RAB3C, PENK, HNRNPH2, EFEMP1, NCCRP1, MAGOHB, DHX30, FSTL1, CD14, SEMA4A, NCKAP1L, SLC46A3, DIP2B, LMO4,
GYS1, GPC1, C1QBP, POLR3C, AK2, GOLGB1, MGST3, FOXK2, FHL3, GSDMD, ZSCAN31, SMCHD1, ALDH16A1, EXOSC6, PDS5B, OXSR1, LY75-CD302, MAP1B, XXYLT1, MIR9-1HG, POTEC, PAPLN, PDCD6IP, HOXD9, PAK4,
CMPK1, NR2C2AP, TRAPPC4, H3C14, APIP, MUC13, MRPS11, SLC35A3, TMX3, TNNC2, SAMD9L, PLCH2, APAF1, TOR1AIP2, VPS37C, NFYA, SAT2, PTPRS, NDUFS5, CDK6, EPS8L3, H2BC17, DRG1, SMARCB1, FLNC,
AQP7, MRPS23, RPRD1B, CARS2, ZNF566, MISP, DENND4B, PPP6R2, KIF1C, ECHS1, ANXA4, SH3BP1, RHOJ, DNM2, IDH1, SGPL1, ZNF879, RIMS2, TBC1D22A, BYSL, H4C8, SUN1, G3BP1, RPS13, ARSH,
TMEM45B, DARS2, CAMKK1, PSMD2, SLC22A9, DIAPH1, OAF, PRDX6, FMO1, REEP1, ZNF492, TAX1BP3, PPP4R3A, CAVIN2, FAM43A, ZNF480, PGLS, SIPA1L2, PJA1, CHCHD2, PSAT1, PPIE, REEP5, KDELR1, GALT,
COX8A, CHLSN, DDX21, ZNF665, SETD1A, TUBB2B, MTA1, TERF2IP, S100A8, SUMO4, APEX1, ARHGEF11, LAMA2, SCD5, MTTP, P3H4, ZNF841, DNAH17, ATP6V1B2, ALDH4A1, PSMA7, HBM, SPDL1, RABGGTB, HOXC12

Gene list: Gut
